Phenotype: mitotic DNA re-replication in absence of mitotic spindle
Species: Schizosaccharomyces pombe
Database: PomBase single-locus phenotype annotations
Description: A regulation phenotype observed in the vegetative growth phase of the life cycle in which a cell undergoes one or more rounds of rereplication of the entire genome without forming a mitotic spindle or undergoing cytokinesis.
Identifier: FYPO:0007858
Synonyms: abnormal negative regulation of mitotic DNA replication initiation resulting in complete rereplication in absence of mitotic spindle; abnormal negative regulation of mitotic DNA replication initiation resulting in complete rereplication in absence of mitotic spindle during vegetative growth; mitotic DNA re-replication in the absence of normal mitotic spindle assembly and cytokinesis
Parent terms: is a abnormal negative regulation of mitotic DNA replication initiation resulting in complete rereplication

Genes whose perturbation gives this phenotype (4):
- cdc11 (SIN component scaffold protein cdc11): cdc11-119 (unknown, Not assayed or wild type, Flow cytometry data) PMID:20967237
- cdc12 (cytokinetic formin Cdc12): cdc12-112 (amino_acid_mutation, Not assayed or wild type, Flow cytometry data) PMID:20967237
- cdc4 (myosin II light chain cdc4): cdc4-8 (amino_acid_mutation, Not assayed or wild type, Flow cytometry data) PMID:20967237
- cdc8 (tropomyosin): cdc8-27 (amino_acid_mutation, Not assayed or wild type, Flow cytometry data) PMID:20967237
